GO term: peroxisome signal sequence receptor activity
Species: Canis lupus familiaris
Database: Gene Ontology annotations
Description: Binding to a peroxisomal targeting sequence, a short stretch of amino acids found in a protein that acts as a signal to localize the protein to the peroxisome.
Identifier: GO:0000268
Synonyms: PTS receptor
Parent terms: is a signal sequence receptor activity
Aspect: molecular function
Evidence codes: IEA electronic annotation

Genes annotated directly (2):
- PEX19 (peroxisomal biogenesis factor 19): enables, IEA
- PEX7 (peroxisomal biogenesis factor 7): enables, IEA
